Gene set: LN-229
Species: Homo sapiens
Database: Harmonizome dataset Klijn et al., Nat. Biotechnol., 2015 Cell Line Gene Expression Profiles
Description: Human brain, right frontal parieto-occipital cortex, glioblastoma cell line; established from a 60 years old white female. (BRENDA Tissue and Enzyme Source Ontology, BTO_0002004)
Set type: cell line
Association: gene-cell line associations by differential expression of gene across cell lines
Measurement: gene expression by RNA-seq

High expression (624):
TRIOBP, LYPD1, GPR39, LOC100128105, VPS16, DND1, FBF1, RPTOR, SHROOM2, PPP1R3F, CCDC137, CYB5R2, MCM8, PMEPA1, FAM86DP, C22orf23, HGS, LMF2, PCDHB13, KIF18B, MGAT5B, MICALL1, LRRC45, CENPB, BICD1,
FLOT1, APC, CDCA5, LIF, GGT7, ARAP3, DSN1, C11orf24, ARHGDIA, SPEF1, CEP131, FTSJ1, FOXD2, ZNF827, POLA2, AMIGO3, RIN1, ESPL1, PYGB, NPLOC4, LMNA, TEPSIN, HJURP, CARD10, CCDC85B,
MTCL2, SNAI1, CD109, GPS1, PLXNB3, DDB2, GTSE1, RRM2, TAF6, ZNF335, LTBP3, COL9A3, FRMD5, HIVEP3, INTS15, SEPTIN9, CYREN, BIRC5, FN3KRP, SPOCK1, LOXL3, GAL3ST4, H3-3B, MICAL3, NES,
KLHL21, SELENON, NGFR, SMAD5, PCDHGC3, ESS2, AP5B1, FANCG, IQGAP3, TROAP, RRBP1, TEF, NCAPH2, ARHGEF40, KHDRBS3, DPH6-DT, CDC42EP1, TNFRSF12A, BFSP1, STRA13, PHF19, PIN4P1, HTRA2, TEKTIP1, TNC,
CNPY2, SEC14L2, PCDHGB2, SLC4A3, OSBPL10, CLASP1, RN7SL1, STK17A, SH3BGRL3, SLC5A3, FGFRL1, EGR1, SP2, PCDHB9, PLOD3, LINC00673, GPR137, LOC100652925, CAPS, RBL1, MIR4657, SNX24, PORCN, SYNM, ALYREF,
PIGO, PCDHGA5, B4GALNT1, PXYLP1, PCDHGB3, SIPA1L2, GPAT3, EXOG, PCDHGA6, DTYMK, PCDHGC5, NT5DC2, CHST14, COL11A2, PCDHGB7, PCDHGB1, PCDHGC4, PCDHGA10, PCDHGB6, PCDHGA4, PCDHGA1, KATNAL1, PCDHGA3, THAP7, PCDHGA2,
MCM5, ABCB9, PCDHGA7, PKMYT1, ECE1, PCDHGA9, PCDHGA8, SLC38A10, LOC100133039, IFITM10, EIF2AK4, CDC45, PURB, INCENP, PCDHGB4, LOC100506257, HARS1, FOXM1, CKAP2L, PDGFA, ZNF699, APMAP, PCDHGA12, DHRS3, DAGLB,
KCNC4, SUSD5, ELP6, CUEDC1, IL11, EMILIN1, BANP, CENPO, SNRPB2, NF2, SLC26A10P, AFG3L1P, RFNG, PCDHGA11, PPM1F, RTL6, MIER2, SMTN, HMG20B, PCDHGB5, CYB5R3, ADCY3, ABL2, TUBA1B, RASAL2-AS1,
CCDC57, SSC5D, AGA, TFAP2C, E2F1, SMG9, TRPV4, RTEL1, USP36, FOXRED2, CHKB, GRB10, TK1, ADARB1, DOK1, DAG1, ST3GAL4, SNX21, CADM4, CLCF1, RARB, DNM3, GNB3, LINC02878, CHLSN,
FMNL3, SCARF2, PCDHB14, PRR7-AS1, ZC3H18, P4HB, LOC100131691, ELMOD3, DRAP1, ADAT1, MIA-RAB4B, SERPINE2, LOC100507424, SRGAP2, NFIC, PANK2, FOSL1, MFSD12, PITPNM2, LRIG3, EGR2, CENPL, OXLD1, TMEM115, RTTN,
DISP1, CCDC9B, PCOLCE-AS1, UPP1, PCOLCE, TEX261, NDOR1, COL5A3, HEXB, FRMD8, E2F8, NFATC2, CHKB-CPT1B, CERT1, JUN, EXT2, AP5S1, SRP68, LGALS1, GPN2, FBXL17, ERGIC3, TTC13, C11orf68, RBM15B,
HPCAL1, LOC100286925, SMPD1, IPO13, DLGAP4, NEK10, CRELD2, UBE2C, FHOD1, LRRC74BNL, TOE1, RNF216, TIMP1, BRMS1, WDR55, NCDN, NOL12, SMAD5-AS1, HMGXB4, ARL16, FAM120C, SFXN5, MAMDC4, UHRF1, GAS2L1,
MIR658, SDCBP2-AS1, PPP1R14B, PCDHB10, TMPRSS5, USP35, ITGA3, MRPS6, XTBD1, GMPPB, NIBAN1, GALNT2, RCAN1, METTL13, TPM1, ATG101, ANKRD54, FLJ42351, TGFA, CASKIN2, PRPF40B, SNED1, PCED1A, RUNX1, BIN3,
SRGAP2B, PRC1, CNPY4, BACE1, PMP22, ZNF133, UNK, SUN2, PGS1, FIGNL1, MICALL2, ZWINT, EME1, ARHGEF11, KCNAB3, PRPSAP1, MOSMO, NEDD4, CHMP6, SPATA13, CC2D1B, PILRB, FASTK, SLC35E4, FAAP100,
ZACN, ZNF655, AHRR, RCCD1, ENDOV, SLC26A2, DUS1L, STAG3L3, GUSB, CTNNA1, ADGRB2, TRIB2, CTSW, COL6A2, CCDC181, TCF19, NACC2, ATRIP, NPR2, COL4A2, DLX1, LOC100506136, PRC1-AS1, CFL1, PTGFRN,
LINC00310, DHX30, TRAPPC14, SNORD1C, STARD13, CSRP2, RNF25, SMAD3, EBF4, CEP250, TMX4, ITGB8, KRABD3, SLC38A12, APOBEC3B, H3-5, INKA2, DDX56, STX1A, TUBA1C, WASHC1, ZNF236, CCDC92, CPT1B, RASSF8,
FEN1, CHST3, CCNJL, CCNF, SH3BP4, TRIM65, CCDC157, FURIN, THAP7-AS1, FANCA, CDK13, PCNA-AS1, F2R, POLR3F, TGOLN2, MUS81, MAD1L1, ECM1, TBCD, BACE1-AS, MIR4690, MIR3661, MT2A, IL17RA, COL16A1,
TNFRSF11A, CEP152, KIAA0513, LAMB1, MXRA7, MEPCE, SYNJ1, KIF20A, CTSK, PSMG3, DPYD, VCAN, PRR4, COL6A1, HYI, NPFF, FZD1, VEZF1, SLC12A4, TXNRD2, SMPD4, MINDY4, INPP5F, FMNL2, NT5DC3,
KLC2, KLF9, CILK1, FER, TTC23, CENPF, SACK1D, COL12A1, PFN4, RDH5, EXO1, TXNDC15, CSPG4, POFUT1, NR2C2, CCDC136, ZNF385A, THBS2, MAPKBP1, ST20, NUDCD3, SPC24, CCDC15, MFSD11, RFT1,
NOL4L, GPR3, KIF15, LOC728715, TRIM3, LCAT, EXOC7, CCDC142, PURA, STX16, ST20-AS1, SLX4, DEF8, RASAL2, ASPSCR1, TXLNA, TTC31, RHOC, PI4KB, INMT-MINDY4, XRCC1, CD74, TUBGCP6, NBPF11, APBA1,
AMH, ADORA2B, CSNK1D, SF3B4, SPARC, SART1, CA5BP1, DUSP7, PGM5P2, KAT2B, CEMIP2, SPECC1L, HYCC1, SPHK1, RACGAP1, THBS1, CRISPLD2, STAB1, DGCR8, CDK16, FBXO7, PTPN23, CNP, CYBC1, TLN1,
DLX2, NOTCH1, BRAT1, FADD, ANKRD52, AGAP2-AS1, B3GNT7, UXS1, ENG, MC1R, PPM1M, PIGT, ABHD12, CBX6, LOXL2, KNL1, GLIS3, MYO5A, ALG8, TMTC2, TFIP11, SSR4P1, TBC1D10B, CD63, CHST12,
JMJD6, LARGE1, PLAT, SLC9A5, MLLT1, C8orf58, HIRIP3, ZNF608, PHETA2, RECQL4, SHROOM1, MBD3, AXL, CD276, PCNX3, IQCC, TNRC6C, AQP6, LRWD1, STAB2, RANGAP1, HR, CIRBP-AS1, ASB1, NACAD,
FAM3C, PRNP, FBXO22, DNAJC14, KIF24, VEGFB, SNX30, MRTFA, ITGA5, POLR1E, PPP1R9B, ZNF532, PTAR1, COL5A1, SLC3A2, SEMA3B, SLC35A4, RAD18, LRP8, SAC3D1, ITGA9, SDC3, DZANK1, KIF7, RFWD3,
P3H1, MEX3C, FAM89B, PCNX2, COMMD4, PPP1R35, OGFR, OSBPL3, FSTL3, ZNF672, GANAB, KLHL20, SEPT5-GP1BB, EID1, MED15, KIFC1, MIR4321, TEX28, PRR7, CENPN, SYNE3, PCDH1, TRMU, NID2

Low expression (769):
LOC727896, SDHD, FDX1, MIR4685, TIMM8B, NKAPD1, RIOX1, KBTBD3, ALG9, AASDHPPT, ZC2HC1C, DCUN1D5, GABPB2, ACAT1, TMEM216, DLAT, HEATR4, CDRT4, CUL5, KAT6B, MYOM1, RAB11FIP1, TTC12, SNRNP25, PIH1D2,
MLH3, FAF1, CAMKK2, LOC283788, DDX10, MT-TP, ATP11A, CDKN2C, NPAT, MRPL28, SOD2, TEC, CWF19L2, HPS1, AXIN1, UNC5CL, RAB9A, RPS10-NUDT3, CCDC163, TMEM242, CWC15, USP28, EMILIN3, BCL7A, MMACHC,
TVP23C-CDRT4, TMEM126B, SOWAHD, POLR3K, NPRL3, RBM7, NR2C1, FOXP1, SIRT5, STX7, RPLP0P2, COX7B, TRIM69, ZDHHC2, C11orf71, CRPPA, CFAP68, RPS12, PPP2R1B, FUCA2, GGACT, RPL35A, SNX6, MYCL, RNR2,
ANKRD49, FAM43A, NSUN5, SAXO4, LRRC75B, CCNC, FLJ44635, BKGD, DNAH14, USP45, LINC02901, PDHA1, IPO7, MRE11, GUCA1B, NUDT3, RNF44, SNX4, AK7, QRSL1, EAPP, PNP, RNF10, MIR4680, VEZT,
GRK3, SH2D2A, NDUFB1, CDH26, RBIS, TMEM126A, USO1, NDUFAF4, UBE2K, FMNL1, TMEM256, RPS24, URI1, ANGEL2, MRPL42, REXO2, RPL34, TSPAN18, ATM, TAF1D, ZW10, FAM162A, SLX4IP, FBXL4, PAPOLA,
LAMP3, FCGBP, LPAR2, CCDC88C, HBS1L, ZSCAN12P1, ZMYM2, FIG4, CNBP, LARP7, RPS15A, RPS29, MGST2, MT-TM, PSMB1, VAPA, SLIRP, SERP1, TSPYL1, NBR2, MTRNR2L2, ECT2L, COX7C, ADAP2, PDCD2,
TRMT10C, UQCRB, CCER2, RPL36AL, MERTK, MEGF11, LUC7L, SMCO4, LRP3, RWDD1, MEIOC, NUDT14, NDUFA3, VTA1, FAM24B-CUZD1, SIK2, MED28, MTRES1, SUB1, PCCB, RINL, ATP5MJ, MPP7, TMEM41B, PSEN1,
CGAS, OFD1, COMMD6, MMAB, FAAH, NMD3, CENPV, LOC284837, ATP5MK, WTAP, RPL27, SLC2A4, NAPSA, PEX3, PICK1, DCPH1, EMC2, KIAA1671, FBLIM1, DNAJC19, KLHL35, RPL26, PATL2, MRPL47, OCIAD2,
B3GALT4, PDCD4, DLL4, COX6C, SLC25A36, NR4A2, RPS23, CFAP43, HINT3, USP25, SERINC1, CPNE5, DTD2, LRRC56, DNPH1, DHRS4, HIKESHI, LOC100506730, RPL37, HERPUD1, PSMA3, PLCG2, ZDHHC11B, MED17, C11orf65,
TVP23C, RPS10, HCG11, COX6B1, MAP3K15, TPT1, SULT1A2, MTRNR2L1, EEF1AKMT1, HDAC2, MSANTD4, PTS, RTRAF, NUP210, NT5DC1, KNDC1, ACOT13, NAP1L1, EIF3E, RPL30, SSB, REPS1, ZFAND1, PIGA, SNORA8,
SBNO1, NDUFB5, ATP5PO, TES, RETREG3, TMCC1, MYO1G, WARS2, SEC63, RPL36A-HNRNPH2, JAG2, CETN3, HMGA1P4, ABLIM2, SNORA18, NCK1, RPS18, SLC4A5, C14orf119, BNIP3L, HNRNPH2, HTATIP2, SCD, PWWP2B, OSBP,
NAA25, METTL5, TMEM123, PCBD1, SWSAP1, COX16, RPL22, F11R, SLC17A5, HCG25, METTL25, IFNGR1, ARPC3, CLYBL, N4BP3, ZIC2, CTSZ, FGD3, LOC100507557, RPL31, PCP2, NDUFA1, PSMA6, RPL23A, NANOS1,
HAP1, THAP9-AS1, SYTL3, LTA4H, NDUFA12, PEX7, ARMH1, YBX2, MTRNR2L8, CHN2, P2RX5, RPL23, GMIP, RREB1, SNORA50A, POFUT3, ZFHX2, RPL24, CEP57, NF1, SNORA20, SLC10A5, ACTR6, JUP, NUMB,
PANK3, CAMK1D, NEK9, PGAP2, TAS2R5, TMEM120B, MSI1, WDR31, RAPGEF5, CACNA1H, ZNF385C, TMC6, EEF1G, C6orf52, FAR1, KLHL28, TATDN1, TLCD1, CCDC59, GPBP1L1, MRPL1, RPF2, TOMM70, MT-ATP6, VPS35,
CRADD, ORC4, UBR2, PDCD10, CEP68, BLOC1S5, RPGRIP1, MED21, FLJ21408, RPS14, MOAP1, ZNF195, KCNK6, MIS18BP1, NLK, AUH, FDXACB1, GALM, CHORDC1, VPS26A, KATNA1, ZNF823, PDCD5, RHBDD1, SFXN4,
MRPS28, PIK3IP1, SF3B5, PCMT1, WASH7P, MT-CO1, SINHCAF, DNAJC16, BRAP, WDR89, PPIL4, PATL1, VDAC2, RCHY1, PGAP3, PLIN2, TMEM52, SNX3, ZNF296, ANKS1B, CCDC28A, CACUL1, NFIL3, LOC730101, WWC1,
SLC29A3, SOCS5, JMY, KCNQ4, CHMP1B, UQCC2, ATP8A1, PRR29, SKP1P2, PRDX3, RPP21, SUMO1, MRPS10, ANKRD26, SUPV3L1, ESCO1, DNAJC7, H2AC17, VRK3, ZC3H15, TMC5, MRS2, RN7SK, C6orf120, SLC39A11,
RPS11, MRPL50, STK26, APOBEC2, KGD4, GSKIP, HPD, CDC40, CCDC81, N4BP2, UBE2D1, RHOV, ARHGAP27, LYN, ADPRHL1, EEF1E1-BLOC1S5, DCUN1D1, TOMM6, CHST15, PGAP6, POC1B, PDE3B, CCDC13, EED, AFG1L,
GLUD2, ISCA2, POLR1C, RMRP, BCO2, SNORA33, MIX23, TRMT11, FKBP3, RPS27A, TMC8, COLQ, AP1AR, HMGCS1, RNASET2, H4C16, LRPPRC, CAMSAP3, SIAH2, SLC25A39, ISCU, ASS1, GDE1, MARCHF5, TMEM74B,
POLB, LPIN3, CCNB1IP1, RSL24D1, SMPD2, VPS29, ULBP1, IQSEC1, DEDD2, TRIT1, PFDN4, PDIA5, ZNF766, GCA, SEPTIN6, SEH1L, HDDC2, SETD9, TEFM, DMAC2L, ANGEL1, ZBED5-AS1, CIRSR, MKNK2, MYBPC2,
RPL39, SEC62, DNAH1, SRSF8, TMEM41A, AKR1A1, BFSP2, NT5C2, TBPL1, NUS1, LOC389906, IL4R, LOC100507250, SNORA29, CEACAM19, PRICKLE3, MAPK15, FRAT2, AGBL2, MRPS35, NADK2, CNIH1, EIF2A, GATC, NFIA,
SNRPD1, CRYBG2, STON2, ATXN2, BEND3, HOOK1, EIF4A2, APOO, CHCHD7, HSD17B12, PGM2, RRN3, PTP4A3, SACK1H, LINC00526, ALOX12B, DNAH3, PPP6C, ATXN3, CCDC73, ABCC11, MSL3B, UBE2N, SULT1A1, POLR1H,
NEO1, VPS52, TRIAP1, PPP1R26-AS1, MT-ATP8, PPIL6, DARS1, SEMA3F, DNAH11, RPS25, SLC5A10, TRAPPC2, TCN2, ACAP2, DHRS4L1, ANKRD46, CETN2, MT-TE, WRN, MTPAP, ERG28, ENY2, MIR4263, PRKRA, DNAJB9,
ORMDL3, FAM131A, SNHG8, HIGD1A, CHD5, PKP2, MEF2B, MRPS33, EIF3M, APAF1, AFDN, MMUT, THUMPD2, AKIRIN1, CISH, CDC42EP2, FAM76B, UFL1, CELF5, SLC60A2, GLB1L2, EBPL, STAT4, PDCD4-AS1, ZNF467,
PPP2R2A, MTSS1, SNORD5, DLG2, FRA10AC1, TTC9, DYNLT1, UQCRC2, TIMM9, ZHX1, RPRD1A, KCTD20, GLUD1, TRAPPC6A, HACE1, BLTP3A, SENP2, PLEKHA2, LOC100508408, SQLE, ZUP1, CTPS2, ARL1, PRMT1, MUC20,
KLHL3, ATP5ME, CDCA7L, ZNF805, PIK3AP1, ECE2, SLC38A1, IDI1, BCL2L11, MPG, PALD1, STAT6, AP3M1, BIK, TBL1XR1, SLC39A9, CD2AP, CNOT7, PIGP, LIN7C, COPB1, MOB3B, LOC100287497, FGF11, TCP1,
RUNDC3A, LYG1, SCAF8, ZNF146, RHOF, PKIB, PPP2R5C, SRP54, CFD, ATP5PD, RSL1D1, PPP1R2B, AKAP8L, LOC100507306, PPIG, CPEB3, PIERCE1, LARP1B, DDX19B, RNF103, PNMA2, MTHFR, VAMP8, PTER, SEL1L3,
LOC100506746, SYNJ2BP-COX16, PNISR, PTGR2, TNK1, JRKL, RBM38, SLC35F2, TMEM51-AS1, ARL14EP, SMAD9, TNFRSF10A, GOLGA5, HECA, PPA2, SLC37A1, SERPINE3, RNF122, PANX1, FBXO30, TPRG1L, RPL5, DDX52, SFT2D1, OPA1,
CHDH, SNORA25, MRPL3, SHLD2, RNF139, SCP2, ANAPC16, ZNHIT3, NUP43, KLF3, DOCK6, C22orf15, HGD, SULT2B1, ASMTL, BCLAF3, ASCC1, EIF3H, ATG5, SLC7A2, MSMO1, MRPL2, NPR1, SRSF5, SCFD1,
ATP5F1C, CREBRF, GSPT1, LOC100505564, ACTR3C, TFCP2L1, PTPN2, LINC00667, IDI2-AS1, FASTKD1, GALNT3, PYCARD-AS1, LOC100507462, GRPEL1, SHPRH, FDFT1, EML2-AS1, METAP2, NKRF, SPATA32, ECHDC2, SLC22A1, RMND1, SLC8B1, PRPSAP2,
UBE2G1, PNRC1, C1orf162, FCHO1, MT-CO2, ARL9, RPS8, SLC71A1, SYF2, TMEM33, ARL5B, CDC16, SLC16A5, ADAM8, RIDA, DYDC2, SLC7A8, LOC100049716, IPMK
